lactate biosynthetic process
Mus musculus, Gene Ontology annotations

The chemical reactions and pathways resulting in the formation of lactate, the anion of lactic acid.

Identifier: GO:0019249
Synonyms: lactate anabolism; lactate biosynthesis; lactate formation; lactate synthesis
Parent terms: is a lactate metabolic process; is a monocarboxylic acid biosynthetic process
Aspect: biological process
Evidence codes: IEA electronic annotation; IMP mutant phenotype; ISO sequence orthology

Genes annotated directly (4):
- Per2 (period circadian clock 2): involved in, IMP PMID:23977055
- Pfkfb2 (6-phosphofructo-2-kinase/fructose-2,6-biphosphatase 2): involved in, ISO
- Park7 (Parkinson disease (autosomal recessive, early onset) 7): involved in, IEA; ISO
- Pfkfb1 (6-phosphofructo-2-kinase/fructose-2,6-biphosphatase 1): involved in, ISO
